Organism: Drosophila melanogaster
Source: Gene Ontology annotations
Aspect: cellular component
Further genes annotated only to more specific terms: 6901
Evidence codes: IEA electronic annotation

Genes annotated directly: located in, IEA (10):
Abp1, kst, CG33098, Kul, kuz, CG11041, rdgBbeta, RpS9, CG1674, CG5087

GO term: organelle
Organized structure of distinctive morphology and function. Includes the nucleus, mitochondria, plastids, vacuoles, vesicles, ribosomes and the cytoskeleton, and prokaryotic structures such as anammoxosomes and pirellulosomes. Excludes the plasma membrane.
Identifier: GO:0043226
Parent terms: is a cellular anatomical structure
Child terms with annotated genes: organellar ribosome (82); membrane-bounded organelle (6292); membraneless organelle (2368); intracellular organelle (6791); extracellular organelle (16); organelle lumen (1528); organelle membrane contact site (24); kinocilium (2); postsynaptic specialization (43)
